Organism: Caenorhabditis elegans
Source: WormEnrichr library GO Biological Process GeneRIF Predicted zscore
Set type: genes predicted for the term from their co-expression with genes already linked to it

Genes (200):
act-2, ani-1, apr-1, aptf-3, ari-1.4, athp-1, B0205.9, bltp-2, brf-1, C08F8.3, C13G5.2, C27D9.1, C49F5.6, C50B6.3, C50E3.5, C50F2.2, cbd-1, ccep-97, cdc-25.1, cdt-2, ced-3, ced-9, citk-2, cpb-3, cpg-1,
crml-1, ctf-4, cye-1, cyk-4, D1044.6, dna-2, dnsn-1, drp-1, drsh-1, dsb-2, dscc-1, dsh-2, duo-3, dut-1, ect-2, efl-1, egg-3, emb-5, ergo-1, F33E11.3, F40F8.11, F41G3.6, F46B6.5, F56C9.6, fzy-1,
gla-3, gld-3, glh-3, glp-1, gon-14, gon-4, gsox-1, H04D03.2, hat-1, hcf-1, hcp-1, hcp-4, him-1, him-17, hira-1, hpo-40, hrde-1, hsr-9, icp-1, ifet-1, ima-2, imb-2, imb-3, inx-22, isw-1,
K09E3.7, K12D12.5, kin-4, klc-1, kle-2, klp-19, lem-4, lex-1, lin-54, lotr-1, mbtr-1, mcd-1, mcm-10, mcm-2, mcm-3, mcm-4, mcm-7, meg-2, meg-3, meg-4, mel-28, memi-1, memi-2, memi-3, mes-4,
mex-1, mex-5, mip-2, mlh-1, mre-11, msh-2, msh-6, mut-7, nasp-2, nefr-1, nemp-1, nmy-2, nos-1, npp-10, npp-14, npp-21, npp-3, npp-5, npp-7, npp-8, ntl-2.2, oops-1, orc-1, orc-4, pash-1,
pcn-1, picc-1, pig-1, plk-1, pold-1, pole-1, pqn-59, pri-1, puf-11, puf-3, puf-5, pup-2, R119.1, rad-51, rcor-1, rga-3, rif-1.1, rmh-1, rnp-8, rnr-1, samp-1, sas-1, scc-1, sep-1, sin-3,
skp-1, slx-1, smc-3, smc-4, smc-6, smgl-2, snpc-4, spd-2, spt-16, sqv-5, srgp-1, sumv-1, sun-1, sup-17, swsn-2.2, T05F1.2, T07C4.3, T19B4.5, T19H12.2, T24D1.2, tba-1, tba-2, tbb-1, tbc-2, tim-1,
tlk-1, trcs-2, ubq-1, ubr-5, ulp-1, ulp-2, usip-1, vrk-1, W03C9.2, W04A8.6, W06B4.1, wago-1, wdr-5.3, wee-1.3, xpo-1, Y119C1A.1, Y48G1C.8, Y57A10A.31, Y77E11A.7, zen-4, zif-1, ztf-20, zwl-1, zyg-12, zyg-9

Gene set: mitotic DNA replication (GO:1902969)
